Transcription factor: ZBTB34 (zinc finger and BTB domain containing 34)
Species: Homo sapiens
Database: ChEA3 tissue library, upper GI
Content: genes co-expressed with the factor in samples of this tissue

Co-expressed genes (300):
METTL15P3 CH507-152C13.4 FFAR1 CTD-2375G15.1 ANKRD31 RP11-192C21.1 RP11-77G22.2 RPL31P7 EIF5A2P1 OR8B1P RP5-867C24.1 NOP56P3 PARP4P2 RPL7AP15 SMIM45 RP11-446P9.1 SPDYE4 RPL23AP15 ZFRP1 PLIN1 GOLGA8UP BBS12 HMGB1P24 RP11-566K19.8 RPL12P1
RP11-319C21.1 THAP5P1 PLA2G2A AK4P1 ADAMTS18 ULK2 OMD CD72 RP11-321N4.5 SPIN3 TMEM135 AC011043.2 AC011841.1 PCDHB6 ATXN7L2 RP11-79D8.2 NPM1P27 AL356053.1 MALRD1 RPS8P10 RP11-983G14.3 TMA7 HNRNPA3P9 FOXJ3 PTGFRN
NANOGNBP3 ZNF747 ANKAR MN1 MS4A15 TBK1 HSD17B14 RP11-57C13.5 ERVMER34-1 PCDHB13 CWC25 CTD-2186M15.1 RPL12P2 TAS2R18P NBAS TMEM109 RPL22P22 PTPN21 IYD ADAMTSL1 MTHFD1L ZNF574 SLC6A9 DKK3 DDX41
ZNF184 AC068533.7 ZNF594 WASF1 RP11-388B24.4 KYAT1 TUBGCP3 CHIAP2 RPL12P16 IGSF5 AOC4P MFSD6L SUSD5 ASB16 ACSL4 NLGN4Y RFTN1 FAM171A1 PRKAG2 FOLH1B WDR89 MAGEA10 RPS27AP3 AC016894.1 ZNF649
CTB-52I2.4 PDCL RPSAP69 UAP1 FMNL3 DCHS1 ZNF304 ZUP1 FARS2 CYB5R1 LEO1 SLX4 GLCCI1 ZBTB39 RP11-3K24.1 EMILIN3 RP11-161H23.8 AP000866.1 IPO11 TBP RP11-12M9.3 RPL39L PHF1 EXOSC2 FAM24B
NHS PHKA2 PRPF6 ZNF2 SEC23A YIPF1 CHSY1 NCAPD3 GINS1 SDF2 FKBP10 RANBP10 CTD-2083E4.5 RP11-844P9.2 POGZ HSD17B7 ZDHHC21 PKD1P6 RP11-686D22.7 DNMT1 CTA-351J1.1 KAT2A MMP23B RP1-223H12.5 PGM5P2
AC009237.11 MAGEF1 COQ8B SNRPCP11 SNRPCP10 UHRF2 LANCL1 HMGCLL1 SIN3B CTD-2108O9.4 KB-1907C4.2 COMMD3-BMI1 GPS2 GBA1LP RPSAP21 RPL35AP31 ZNF614 ANAPC5 PSMG1 ZNF735 TUT4 PLD3 H2AZP4 BRD1 MFAP3
TRMT5 TM9SF4 PPP1R12C GSPT2 EFNB1 CTPS2 PLPPR5 SDK2 BCLAF1P2 TUBB3P1 ZNF322 APELA RP11-429P3.2 PPIAP23 RLIM RAB39A MAK16 PFDN6 ST8SIA4 PDZRN3 PYGO1 RP1-140J1.4 CACNA2D2 VARS1 THRA
FBXL4 SETP6 RPL5P35 CTD-2248H3.1 NCKAP5 C11orf68 LINC00265-2P GTPBP10 RP11-296A18.5 RPS12P24 APH1B TARBP1 CCDC22 TMEM201 RP1-308E4.1 ZNF449 GAGE12E AP1AR ZNF773 THBS2 COL14A1 AF186192.5 TMEM151B RP11-571F15.3 SOX8
FBLN7 BPNT2 KASH5 SUPT6H ZACN ATP8B5P YLPM1 ADAMTS1 C5 LRFN3 KLF2P2 ATM ITPRIP C1orf162 TCF19 MYH10 MYCBP2 ZNF408 KIF16B PCDHB12 THPO CBFB PARP1P1 NSDHL PCDH18
AMPD2 SWAP70 ZNF554 FAM186A RP11-309L24.6 CDKAL1 RPL12P20 SAAL1 PANK3 MGAT5B PTPN4 RPL23AP38 GSTCD DUSP22 SMOC2 DACH2 FAT4 ZNF318 TMCO6 TTLL4 RP11-278J20.2 STXBP1 LYSMD1 DROSHA OTUD5
ZFX RP11-267J23.4 RPL23AP75 PPEF1 KLHL1 R3HCC1L HMGB1P28 ANO6 RPL13A LCOR SCARB1 ARL17A AP4B1 NGRN GGA3 STK33P1 INSYN2A SARS2 MTND2P29 ZFYVE27 DDX11 TCFL5 WDHD1 RALGAPA1 NEDD1
